Relations of Homo sapiens SNORD116-6 in curated interaction databases, through Pathway Commons

SNORD116-6 interacts with HNRNPL (BioGRID) [PMID 28611215].